Taste receptor type 2
Homo sapiens, Harmonizome dataset InterPro Predicted Protein Domain Annotations

Link: https://www.ebi.ac.uk/interpro/entry/IPR007960
Set type: protein domain
Association: protein-protein domain associations by sequence similarity to domain signatures
Measurement: association by computational motif search

Genes (23):
TAS2R30 TAS2R41 TAS2R3 TAS2R19 TAS2R50 TAS2R16 TAS2R5 TAS2R39 TAS2R46 TAS2R7 TAS2R13 TAS2R10 TAS2R14 TAS2R1 TAS2R20 TAS2R9 TAS2R31 TAS2R4 TAS2R60 TAS2R43 TAS2R38 TAS2R40 TAS2R8
